Gene list: DU145
Species: Homo sapiens
Database: Enrichr library NCI-60 Cancer Cell Lines
Set type: genes highly expressed in a cancer cell line relative to other lines
Resource: http://biogps.org/downloads/

Genes (143):
- ABCF2 (ATP binding cassette subfamily F member 2)
- ABHD8 (abhydrolase domain containing 8)
- ADGRG6 (adhesion G protein-coupled receptor G6)
- AHSP (alpha hemoglobin stabilizing protein)
- ALDH1B1 (aldehyde dehydrogenase 1 family member B1)
- ALOXE3 (arachidonate epidermal lipoxygenase 3)
- ANP32E (acidic nuclear phosphoprotein 32 family member E)
- ARF6 (ARF GTPase 6)
- BAZ1A (bromodomain adjacent to zinc finger domain 1A)
- BCHE (butyrylcholinesterase)
- BLTP2 (bridge-like lipid transfer protein family member 2)
- BMP8A (bone morphogenetic protein 8a)
- CAPN2 (calpain 2)
- CDK3 (cyclin dependent kinase 3)
- CDKN2A (cyclin dependent kinase inhibitor 2A)
- CFLAR (CASP8 and FADD like apoptosis regulator)
- CLMN (calmin)
- COX16 (cytochrome c oxidase assembly factor COX16)
- CRKL (CRK like proto-oncogene, adaptor protein)
- CUTC (cutC copper transporter)
- DDX43 (DEAD-box helicase 43)
- DEDD (death effector domain containing)
- DGCR8 (DGCR8 microprocessor complex subunit)
- DMAC2L (distal membrane arm assembly component 2 like)
- DNAAF2 (dynein axonemal assembly factor 2)
- DOCK5 (dedicator of cytokinesis 5)
- DSG2 (desmoglein 2)
- DST (dystonin)
- EAPP (E2F associated phosphoprotein)
- EFHD2 (EF-hand domain family member D2)
- FANCG (FA complementation group G)
- FGD6 (FYVE, RhoGEF and PH domain containing 6)
- FHOD3 (formin homology 2 domain containing 3)
- FLII (FLII actin remodeling protein)
- FLT4 (fms related receptor tyrosine kinase 4)
- GADD45B (growth arrest and DNA damage inducible beta)
- GEMIN7 (gem nuclear organelle associated protein 7)
- GOLM1 (golgi membrane protein 1)
- GON4L (gon-4 like)
- GPR27 (G protein-coupled receptor 27)
- GRAMD1B (GRAM domain containing 1B)
- H2AC13 (H2A clustered histone 13)
- H2AC14 (H2A clustered histone 14)
- HFE (homeostatic iron regulator)
- HIC2 (HIC ZBTB transcriptional repressor 2)
- HMOX2 (heme oxygenase 2)
- ILF2 (interleukin enhancer binding factor 2)
- IPO9 (importin 9)
- IRAK3 (interleukin 1 receptor associated kinase 3)
- IVD (isovaleryl-CoA dehydrogenase)
- JTB (jumping translocation breakpoint)
- KRAS (KRas proto-oncogene, GTPase)
- LGALSL (galectin like)
- LMNB2 (lamin B2)
- LMO3 (LIM domain only 3)
- LOC100288671
- LPCAT4 (lysophosphatidylcholine acyltransferase 4)
- LRRC20 (leucine rich repeat containing 20)
- MAP4K5 (mitogen-activated protein kinase kinase kinase kinase 5)
- MARK3 (microtubule affinity regulating kinase 3)
- MEAK7 (MTOR associated protein MEAK7)
- METTL4 (methyltransferase 4, N6-adenosine)
- MGAT2 (alpha-1,6-mannosyl-glycoprotein 2-beta-N-acetylglucosaminyltransferase)
- MICAL3 (microtubule associated monooxygenase, calponin and LIM domain containing 3)
- MPPE1 (metallophosphoesterase 1)
- MRPS11 (mitochondrial ribosomal protein S11)
- MTCL1 (microtubule crosslinking factor 1)
- MTX1 (metaxin 1)
- MYBL1 (MYB proto-oncogene like 1)
- MYO19 (myosin XIX)
- MYO1C (myosin IC)
- N4BP1 (NEDD4 binding protein 1)
- NECTIN1 (nectin cell adhesion molecule 1)
- NEDD4 (NEDD4 E3 ubiquitin protein ligase)
- NKX2-1 (NK2 homeobox 1)
- NKX2-8 (NK2 homeobox 8)
- NUDT2 (nudix hydrolase 2)
- NUP155 (nucleoporin 155)
- NUP88 (nucleoporin 88)
- PALS1 (protein associated with LIN7 1, MAGUK p55 family member)
- PCM1 (pericentriolar material 1)
- PLAAT1 (phospholipase A and acyltransferase 1)
- PLCB3 (phospholipase C beta 3)
- POLE2 (DNA polymerase epsilon 2, accessory subunit)
- PPARD (peroxisome proliferator activated receptor delta)
- PRORP (protein only RNase P catalytic subunit)
- PRPF4 (pre-mRNA splicing tri-snRNP complex factor PRPF4)
- PRSS53 (serine protease 53)
- PSMA6 (proteasome 20S subunit alpha 6)
- PSMB6 (proteasome 20S subunit beta 6)
- PSMC1 (proteasome 26S subunit, ATPase 1)
- PSMD11 (proteasome 26S subunit, non-ATPase 11)
- PSME3 (proteasome activator subunit 3)
- PTPRE (protein tyrosine phosphatase receptor type E)
- PTPRF (protein tyrosine phosphatase receptor type F)
- RALGAPA1 (Ral GTPase activating protein catalytic subunit alpha 1)
- RBBP9 (RB binding protein 9, serine hydrolase)
- RBM25 (RNA binding motif protein 25)
- RBM8A (RNA binding motif protein 8A)
- RPS29 (ribosomal protein S29)
- RPS4Y1 (ribosomal protein S4 Y-linked 1)
- RPS6KA4 (ribosomal protein S6 kinase A4)
- RTEL1 (regulator of telomere elongation helicase 1)
- SCFD1 (sec1 family domain containing 1)
- SETX (senataxin)
- SF3B3 (splicing factor 3b subunit 3)
- SFN (stratifin)
- SIK3 (SIK family kinase 3)
- SLC25A21 (solute carrier family 25 member 21)
- SLC25A37 (solute carrier family 25 member 37)
- SLC75A1 (solute carrier family 75 member 1)
- SNX6 (sorting nexin 6)
- SPAG5 (sperm associated antigen 5)
- STX2 (syntaxin 2)
- SUMO3 (small ubiquitin like modifier 3)
- TAF1C (TATA-box binding protein associated factor, RNA polymerase I subunit C)
- TBX4 (T-box transcription factor 4)
- TEX15 (testis expressed 15, meiosis and synapsis associated)
- TJP2 (tight junction protein 2)
- TMX1 (thioredoxin related transmembrane protein 1)
- TPGS2 (tubulin polyglutamylase complex subunit 2)
- TRAF2 (TNF receptor associated factor 2)
- TRAF3 (TNF receptor associated factor 3)
- TSSK2 (testis specific serine kinase 2)
- TTC27 (tetratricopeptide repeat domain 27)
- TTLL5 (tubulin tyrosine ligase like 5)
- TTTY15 (testis expressed transcript, Y-linked 15)
- TUBBP5 (tubulin beta pseudogene 5)
- TUFT1 (tuftelin 1)
- TXNRD2 (thioredoxin reductase 2)
- UPP1 (uridine phosphorylase 1)
- USP25 (ubiquitin specific peptidase 25)
- UTP20 (UTP20 small subunit processome component)
- VCP (valosin containing protein)
- VCPKMT (valosin containing protein lysine methyltransferase)
- ZC3HAV1 (zinc finger CCCH-type containing, antiviral 1)
- ZDHHC18 (zDHHC palmitoyltransferase 18)
- ZMIZ2 (zinc finger MIZ-type containing 2)
- ZNF24 (zinc finger protein 24)
- ZNF335 (zinc finger protein 335)
- ZNF391 (zinc finger protein 391)
- ZNF839 (zinc finger protein 839)
- ZSCAN9 (zinc finger and SCAN domain containing 9)
